glyoxylate catabolic process
Escherichia coli K-12, Gene Ontology annotations

The chemical reactions and pathways resulting in the breakdown of glyoxylate, the anion of glyoxylic acid, HOC-COOH.

Identifier: GO:0009436
Synonyms: glyoxylate breakdown; glyoxylate catabolism; glyoxylate degradation
Parent terms: is a aldehyde catabolic process; is a glyoxylate metabolic process; is a monocarboxylic acid catabolic process
Aspect: biological process
Evidence codes: IBA biological aspect of ancestor; IEA electronic annotation; IEP expression pattern; IMP mutant phenotype

Genes annotated directly (4):
- glxK (glycerate 2-kinase 2): acts upstream of or within, IMP PMID:10601204
- glcB (malate synthase G): acts upstream of or within, IEP PMID:4892366 | involved in, IBA
- glxR (tartronate semialdehyde reductase 2): acts upstream of or within, IMP PMID:10601204 | involved in, IBA
- gcl (glyoxylate carboligase): acts upstream of or within, IMP PMID:4892366 | involved in, IEA
